Organism: Homo sapiens
Source: Enrichr library GTEx Aging Signatures 2021
Set type: genes differentially expressed between older and younger samples
Resource: https://gtexportal.org/

Up-regulated or higher (250):
A4GNT AADAC ABCB5 ACY3 ADCYAP1 AFM AGR2 ALDOB AMY2A ANKRD18A ANKRD22 ANXA10 AP1M2 APOC3 APOH ASB11 ASNSP3 ATP4A ATP4B B3GAT1-DT B4GALNT2 BHLHA15 BICDL2 BLK BNIP5
BPIFB1 C1orf116 C1orf210 C9orf152 CAPN13 CBLC CBLIF CCDC187 CCKAR CCKBR CCNO CCT8P1 CDH1 CELA3A CELA3B CFC1 CHGA CHIA CLDN18 CLIC6 CLPS CLUL1 COL2A1 COL6A5 CPA2
CRP CRYBA1 CTRB1 CTSE CXCL17 CYP2C18 CYP2C9 CYP4A11 CYP4F60P DBX2 DEFB1 DNASE2B DPEP1 DUOX1 EDAR EHF ELAPOR1 ENPP7P11 EPN3 EPS8L3 ERLN ERN2 ESRP1 ESRRG FAM221B
FAM3D FBP2 FCRL5 FGA FGB FGG FMO5 FOLR1 FOXA1 FOXA2 FOXA3 FRMD1 FUT9 FXYD4 GABRR1 GATA4 GC GGT6 GHRL GJB1 GKN1 GNMT GP2 GPR15 GRB7
GRHL2 GSTA1 GSTA3 GUCA2B HABP2 HAPLN1 HBQ1 HCAR1 HEPACAM2 HMGB3P27 HMGCS2 HNF1A-AS1 HNF1B HNF4A HSD17B2 INSRR IRX2 IRX3 IRX5 ITGB6 IYD KC6 KCNE2 KCNJ16 KIF12
KLHDC7A KLK11 KRT20 KRTAP5-7 LGALS9B LHX5 LINC00261 LINC00402 LINC00836 LINC01411 LINC01471 LINC01996 LINC02864 LIPF LIPH LIPM LOC100128770 LOC101928881 LOC102724428 LOC107985075 LOC158434 LOC644090 LRRC31 MAB21L4 MIR200CHG
MS4A8 MSLN MT1H MTHFD2P1 MUC6 MYCL-AS1 MYH13 NCKAP5-AS2 NKX6-2 NPIPA5 NR0B2 OCLN OR10A3 OR52L1 PDIA2 PDILT PGA3 PGA4 PGA5 PGC PHGR1 PIGR PIK3C2G PKHD1 PLA2G1B
PM20D1 PNLIP PNLIPRP1 PNLIPRP2 POU5F1 PRDM16-DT PRR15L PRRT1B PRSS1 PRSS16 PRSS2 PRSS8 PSCA PTGDR2 RAB25 RAB26 RAP1GAP RASSF6 RBBP8NL RBPJL REG1A REG1B RFX6 RNF128 RORC
RP1 RPL27AP2 SCGB2A1 SCNN1G SERPINA4 SHD SLC26A9 SLC28A2 SLC38A11 SLC44A4 SLC5A1 SLC60A1 SLC6A19 SLC9A2 SLC9A3 SLC9A4 SMIM11 SMIM22 SMIM24 SOHLH1 SOWAHB SOX9-AS1 SPDEF SPINK1 SPINT1-AS1
SULT1C2 SULT1C5P SULT1E1 SULT2A1 TBC1D3D TCN1 TFCP2L1 TFF2 TFR2 TJP3 TM4SF5 TMEM125 TMEM171 TMEM238L TMPRSS2 TRIM50 TRPM5 TRPV6 TTC6 TUBA3C TUSC8 UGT2B15 UMOD VSIG1 VSIG2

Down-regulated or lower (250):
ACRV1, ADGRG7, ADIPOQ, ANLN, APOBEC3B, ASCL3, ASF1B, ASPM, ATP6V0A4, AURKB, BMP3, BPIFC, BUB1, C5orf46, CACNA1S, CALCA, CAP1P2, CAPSL, CASP14, CBLN2, CCL22, CCL7, CCNB1, CCNB2, CCR1,
CCT5P1, CD300C, CD300E, CDC20, CDC45, CDH10, CEBPE, CENPA, CENPF, CENPI, CEP55, CHRNA5, CKAP2, CKAP2L, CLEC12B, CLEC4G, CLSPN, CNEP1R1P1, CR1L, CRHBP, CSF3, CTAG2, CTNNA3, CXCR1, CYP4F11,
DCX, DDIT4L, DEFB4A, DEPDC1, DLGAP5, DNAJC5B, DSC1, DSG1, E2F2, ECEL1, EDN3, EEF1A1P10, EMX2, ENTREP2, ESCO2, ESPL1, EXO1, FAM111B, FAM169BP, FAM187B2P, FCAMR, FCGR1A, FCGR3B, FCN1, FCN2,
FGF13-AS1, FLG, FLG2, FLJ13224, FPR2, GDF5, GJB2, GPC5, GPR88, GRM1, GSTM1, GTF2A1L, GTSE1, H2AC13, H2AC4, H3C4, HAS1, HERC2P5, HJURP, HOXA11, HSP90AA6P, HYAL4, IAPP, IGLON5, IL13RA2,
IL19, IL1A, IL1RAPL1, IL6, IQCF3, IQGAP3, ISM2, ITM2BP1, KERA, KIF15, KIF18B, KIF20A, KIF25-AS1, KIF2C, KIF4A, KIFC1, KIR3DL2, KLF14, KLK5, KLK7, KNL1, KRT1, KRT14, KRT2, KRT77,
KRT79, LGALS12, LGALS7, LINC00677, LINC00858, LINC01060, LINC01224, LINC01497, LINC01778, LINC02015, LINC02227, LINC02891, LINC02910, LINC02924, LIPI, LMNB1, LOC101927972, LOC102724560, LOC102724594, LOC105274304, LOC107987014, LOC442087, LOC652549, LORICRIN, LRFN2,
LRRC55, LUCAT1, LY6G6C, MAGEC3, MELK, MEP1B, MGARP, MKI67, MKRN3, MMP12, MND1, MNDA, MPP4, MTDHP4, MTNR1B, NCAPH, NEFH, NEIL3, NEK2, NOS2P3, NPFFR2, NPIPB15, NRXN2, NTS, NUF2,
NUSAP1, NXPE2, NYAP2, ODAD2, ODAPH, OXT, PCDH15, PI15, PI3, PLA2G2A, PLA2G2D, PNCK, PPP1R42, PRO1804, PROK2, PTGS2, PTTG1, QPCT, RAB39A, RAD54L, RBM46, RIBC2, RLIMP3, RNASE7, RPL23AP3,
RPL6P20, RPS9P3, RPSAP7, RRM2, RUMY3, S100A12, S100A8, SACK1D, SCAT1, SDR9C7, SEPHS1P6, SERPINA12, SGO1, SHCBP1, SHISAL2B, SIRPD, SKA1, SKA3, SLAMF9, SLC45A2, SLC6A14, SLC7A14, SMPX, SMYD1, SNCB,
SNX19P4, SOCS3-DT, SOST, STON1-GTF2A1L, STYXL2, SYF2P2, TAS2R13, TIAM1-AS1, TK1, TMEM74, TMPRSS11D, TMPRSS11E, TOP2A, TPTE2, TPX2, TSIX, TUBB8P8, UBE2C, UMODL1-AS1, UTS2R, WIF1, WTAPP1, XIST, ZFP42, ZNF695

Gene list: GTEx Stomach 20-29 vs 30-39
